Organism: Homo sapiens
Source: Probes & Drugs

Targets (4):
- AR (androgen receptor): cellular pActivity 6.32
- CYP3A4 (cytochrome P450 family 3 subfamily A member 4): biochemical pActivity 5.8
- NR3C1 (nuclear receptor subfamily 3 group C member 1): antagonist; biochemical pActivity 8.25; cellular pActivity 7.71
- PGR (progesterone receptor): cellular pActivity 7.68

Compound: ORIC-101
